Disease: autosomal recessive spinocerebellar ataxia 34
Species: Mus musculus
Database: Rat Genome Database disease ontology annotations
Description: An autosomal recessive cerebellar ataxia that has material basis in homozygous mutation in the CA8 gene on chromosome 8q12.1.
Identifier: DOID:0070558
Synonyms: CAMRQ3; CAMRQ syndrome 3; cerebellar ataxia and mental retardation with or without quadrupedal locomotion 3; cerebellar ataxia, impaired intellectual development, and dysequilibrium syndrome 3; CEREBELLAR ATAXIA, INTELLECTUAL DISABILITY, AND DYSEQUILIBRIUM SYNDROME 3; cerebellar ataxia, mental retardation, and disequilibrium syndrome 3
Parent terms: is a autosomal recessive cerebellar ataxia; is a cerebellar ataxia, impaired intellectual development, and dysequilibrium syndrome
Evidence codes: IAGP association of genotype and phenotype; ISO sequence orthology

Genes annotated directly (1):
- Ca8 (carbonic anhydrase 8): IAGP from MouseDO; ISO from CTD; ISO from OMIM; 1 more
